Organism: Homo sapiens
Source: Enrichr library Rummagene kinases
Set type: gene sets mined from supplementary tables of open-access papers
Resource: https://rummagene.com/

Genes (323):
ABCD1, ACAT2, ACTR1B, ADGRV1, ADTRP, AFM, AGER, AGXT, AKR1B10, AKR1B15, AKR1C1, AKR1C2, AKR1C3, AKR1C4, ALB, AMACR, AMH, ANKRD33B, ANXA3, AOC1, APOA4, APOD, AQP1, ARHGAP32, ARPIN,
ASNS, ATF3, ATG16L2, ATP10D, ATP2C2, ATP6V1B1, ATPAF1, BGN, BIRC3, BNIP5, BTN1A1, C1S, C2, C3, C4BPA, C5, CCDC141, CCDC183, CCL20, CCR6, CD44, CD7, CDH16, CDK10, CENATAC,
CHRDL2, CITED2, CLDN19, CLIC3, CLSTN2, CLU, COLGALT2, COTL1, CP, CPM, CPS1, CREB3L3, CRYM, CSF1R, CTSS, CXCL1, CXCL10, CXCL11, CXCL2, CXCL3, CXCL9, CYP1A1, CYP2C18, CYP2C19, CYP2C9,
CYP3A5, CYP51A1, DEGS2, DHRS2, DKK1, DKK3, DLL1, DMXL2, DNAH12, DNMT3B, DOCK9, DPEP1, DRD2, DTD1, DUSP19, DYNC2I2, DYSF, DZANK1, EEF1A2, EFNB2, EHD2, EHF, EMX1, EPHA4, EXPH5,
FAM151A, FAM171B, FAM222A, FBLN2, FGFR1, FH, FHDC1, FHOD1, FLRT3, FMO3, FN1, FOLR1, FREM2, FRY, FSCN1, GASK1B, GIPC2, GJA1, GLCCI1, GPR176, GTF3C6, GUCA2A, GUCA2B, H2AC4, H2AC8,
H3C13, H3C14, H3C15, H4C1, H4C11, H4C12, H4C13, H4C14, H4C15, H4C16, H4C2, H4C3, H4C4, H4C5, H4C6, H4C8, H4C9, HCN2, HIP1, HK1, HMGB3, HSD17B8, HTR1D, ICAM1, IER3,
IER5L, IFT57, IFT88, IL1R1, INHBB, IQGAP3, ITGA9, ITIH3, KAT8, KCNC3, KCNH2, KCNN4, KCTD12, KIF3C, KITLG, KLK6, LAMA1, LAPTM5, LCN12, LGALS3BP, LGALS9, LGALS9B, LGALS9C, LGR5, LRG1,
LRRC15, LRRN4, LSM6, LTBP1, LUM, LYPD2, LYZ, MAMDC4, MAN2C1, MAP1A, MBL2, MBNL3, MED12L, MICU2, MIF4GD, MMP1, MOGAT2, MORN3, MRPL48, MTFP1, MTSS2, MUC17, NABP1, NAV2, NCOA3,
NEB, NFAT5, NGLY1, NKD1, NOTCH1, NOXA1, NPC1L1, NRCAM, NRIP3, NRP1, NT5C, OR2I1, ORM1, ORM2, OSGIN1, PADI2, PANX2, PAQR4, PAQR6, PCDH7, PDGFRA, PEG10, PKD1L1, PLA2G2A, PLCG2,
PLEKHS1, PLPPR2, PLTP, PLXNA2, PLXNC1, PMF1, PMF1-BGLAP, PPA2, PRSS23, PRXL2B, PTGS2, PTK6, PTPRH, PWP2, QSOX1, RAB6B, RASD1, RASSF5, RSAD1, RTN4IP1, RYR2, S100G, SALL4, SAMD5, SCARA3,
SCEL, SCN8A, SDCBP2, SEC16B, SEMA7A, SERPINA5, SERPINC1, SERPINE2, SERPING1, SERPINH1, SERPINI1, SFRP5, SH3BP1, SIAH1, SLC16A3, SLC16A4, SLC1A3, SLC2A6, SLC38A4, SLC39A4, SLC3A1, SLC5A1, SLC6A12, SLC7A8, SNAI1,
SOX2, SPARC, SSH2, STAT4, SYNE1, SYNPO, SYTL2, TAGLN, TCIRG1, TCN2, TDP2, TENT5C, TFPI, TGFB3, THBS1, TM4SF20, TMCC3, TMEM141, TMPRSS13, TMTC4, TNFAIP3, TNNT2, TP53I11, TP53INP2, TRAPPC9,
TRIB1, TRIM38, TRIT1, TSPYL2, TST, TSTD1, TTN, TTYH2, TUBA4A, TUBB2A, UBR4, URAD, VAMP1, VASN, VCAN, VPS28, WNK1, WNT10A, WNT6, ZBTB20, ZC3H12A, ZFAND2B, ZNF467

Gene set: PMC9741512-ACEL-21-e13729-s005.xlsx-noIR-vs-IR-3d geneDiff fpkm-GeneName INSR
Study: PMC9741512
